Organism: Homo sapiens
Source: Enrichr library PFOCR Pathways 2023
Set type: genes read from a pathway figure of a published paper
Resource: https://pfocr.wikipathways.org/

Genes (30):
- AAAS (aladin WD repeat nucleoporin)
- ABCD3 (ATP binding cassette subfamily D member 3)
- ADA (adenosine deaminase)
- ADAR (adenosine deaminase RNA specific)
- BTAF1 (B-TFIID TATA-box binding protein associated factor 1)
- BUB3 (BUB3 mitotic checkpoint protein)
- CAT (catalase)
- CD2AP (CD2 associated protein)
- CPSF3 (cleavage and polyadenylation specific factor 3)
- DSG2 (desmoglein 2)
- EED (embryonic ectoderm development)
- EIF3C (eukaryotic translation initiation factor 3 subunit C)
- EIF3F (eukaryotic translation initiation factor 3 subunit F)
- EMD (emerin)
- FLOT2 (flotillin 2)
- KEAP1 (kelch like ECH associated protein 1)
- LBR (lamin B receptor)
- MET (MET proto-oncogene, receptor tyrosine kinase)
- MYL6B (myosin light chain 6B)
- NAMPT (nicotinamide phosphoribosyltransferase)
- NIN (ninein)
- NONO (non-POU domain containing octamer binding)
- PGAM1 (phosphoglycerate mutase 1)
- PGAM4 (phosphoglycerate mutase family member 4)
- PSMD3 (proteasome 26S subunit, non-ATPase 3)
- PSMF1 (proteasome inhibitor subunit 1)
- SPTA1 (spectrin alpha, erythrocytic 1)
- SRP14 (signal recognition particle 14)
- TPM4 (tropomyosin 4)
- TPR (translocated promoter region, nuclear basket protein)

Set: PMC5335506 F2a
Study: PMC5335506
